Set: GOBP_EOSINOPHIL_DIFFERENTIATION
Species: Homo sapiens
Database: MSigDB 2026.2.Hs, GO biological process
Description: eosinophil differentiation
Exact source: GO:0030222

Members (6):
- GATA1 (GATA binding protein 1)
- GATA2 (GATA binding protein 2)
- IL5 (interleukin 5)
- LYN (LYN proto-oncogene, Src family tyrosine kinase)
- STAT5A (signal transducer and activator of transcription 5A)
- TRIB1 (tribbles pseudokinase 1)
